Organism: Homo sapiens
Source: Enrichr library DisGeNET
Set type: genes associated with a disease
Resource: https://www.disgenet.org

Genes (18):
- KRT1 (keratin 1)
- COL7A1 (collagen type VII alpha 1 chain)
- KLKB1 (kallikrein B1)
- GJB2 (gap junction protein beta 2)
- KRT10 (keratin 10)
- JUP (junction plakoglobin)
- GJB4 (gap junction protein beta 4)
- KRT2 (keratin 2)
- ALOXE3 (arachidonate epidermal lipoxygenase 3)
- ALOX12B (arachidonate 12-lipoxygenase, 12R type)
- KRT10-AS1 (KRT10 antisense RNA 1)
- KRT9 (keratin 9)
- KRTAP5-1 (keratin associated protein 5-1)
- ERCC2 (ERCC excision repair 2, TFIIH core complex helicase subunit)
- GJB3 (gap junction protein beta 3)
- DSP (desmoplakin)
- TGM1 (transglutaminase 1)
- KRT80 (keratin 80)

Gene set: Hyperkeratosis, Epidermolytic
